Organism: Caenorhabditis elegans
Source: TFLink, small- and large-scale evidence

Targets (4):
egg-5, pck-2, pqn-71, rocf-1

Transcription factor: hlh-12 (Helix-loop-helix protein hlh-12)
